Gene set: Retinal Vasculitis
Species: Homo sapiens
Database: Harmonizome dataset DisGeNET Gene-Disease Associations
Link: https://www.disgenet.org/browser/0/1/0/C0152026
Set type: disease
Association: gene-disease associations curated from genetic association studies
Measurement: genetic association by data aggregation from genome-wide association and other genetic association studies

Genes (10):
- ARR3 (arrestin 3)
- CCL2 (C-C motif chemokine ligand 2)
- CCL5 (C-C motif chemokine ligand 5)
- CX3CR1 (C-X3-C motif chemokine receptor 1)
- IFNB1 (interferon beta 1)
- IL22 (interleukin 22)
- IL33 (interleukin 33)
- SAG (S-antigen visual arrestin)
- SELE (selectin E)
- TNF (tumor necrosis factor)
